GO term: GPI anchored protein biosynthesis
Species: Aspergillus nidulans FGSC A4
Database: Gene Ontology annotations
Description: Any process leading to the post-translational modification of a protein with a GPI anchor to achieve full functional capacity of the protein.
Identifier: GO:0180046
Parent terms: is a protein maturation
Child terms with annotated genes: GPI anchor biosynthetic process (28); attachment of GPI anchor to protein (5)
Aspect: biological process
Evidence codes: IBA biological aspect of ancestor

Genes annotated directly (1):
- ANIA_04235 (PGAP3/PER1 family protein): involved in, IBA

Further genes annotated to more specific terms (29):
ANIA_00049 ANIA_00315 ANIA_00367 ANIA_00636 ANIA_00871 ANIA_01796 ANIA_02096 ANIA_03826 ANIA_04495 ANIA_05011 ANIA_05414 ANIA_05868 ANIA_06128 ANIA_06589 ANIA_07650 ANIA_08070 ANIA_10157 ANIA_10439 ANIA_10611 gpi10 gpi14 gpi16 gwt1 las21 mcd4
pbn1 PIG-S pigc smp3
